# Paroxysmal nonkinesigenic dyskinesia

Organism: Homo sapiens
Source: Enrichr library DisGeNET
Set type: genes associated with a disease
Resource: https://www.disgenet.org

Genes (23):
IL3, PDC, NOTCH3, HMGB1, HIF1A, PTCH1, ARG2, GCH1, ASIC4, MR1, HTC2, TLR9, CEACAM7, PNKD, SLC2A1, TP53, MUC1, RET, F9, PROM1, CCDC6, PRRT2, TAS2R38
